Therapeutic Target Database, literature-reported target

Drugs by highest clinical status
Investigative: ISIS 25080; ISIS 25124; ISIS 25123; ISIS 25078; ISIS 25082; ISIS 25074; ISIS 25126; ISIS 25079; ISIS 25113; ISIS 25117; ISIS 25115; ISIS 25128; ISIS 25081; ISIS 25073; ISIS 25127; ISIS 25114; ISIS 25125; ISIS 25116; ISIS 25075; ISIS 25118

Function: Activates the ERK1 and ERK2 MAP kinases. Catalyzes the concomitant phosphorylation of a threonine and a tyrosine residue in a Thr-Glu-Tyr sequence located in MAP kinases.
EC number: EC 2.7.12.2
Class: mRNA target
Synonyms: PRKMK2 (mRNA); MKK2 (mRNA); MEK 2 (mRNA); MAPKK 2 (mRNA); MAPK/ERK kinase 2 (mRNA); MAP kinase kinase 2 (mRNA); Dual specificity mitogenactivated protein kinase kinase 2 (mRNA); Dual specificity mitogen-activated protein kinase kinase 2 (mRNA)
Gene: MAP2K2
Target: MEK2 messenger RNA (MEK2 mRNA)
